# AIML

Organism: Caenorhabditis elegans
Source: Alliance of Genome Resources curated wild-type expression

Ring interneuron

Genes expressed here (62):
- coel-1 (Tubulin-specific chaperone cofactor E-like protein): (Nematoda Life Stage, in situ reporter) PMID:24098140
- mgl-2 (G-protein coupled receptors family 3 profile domain-containing protein): (Nematoda Life Stage, in situ reporter) PMID:31015396
- top-1 (DNA topoisomerase 1): (Nematoda Life Stage, in situ reporter) PMID:22452997
- lin-41 (Protein lin-41): (Nematoda Life Stage, expression assay) PMID:35622497
- ceh-89 (Homeodomain-only protein): (L4 larva Ce, expression assay) PMID:32814896
- srg-32 (Serpentine receptor class gamma): (Nematoda Life Stage, in situ reporter) PMID:29293491
- poml-1 (PON (paraoxonase) and MEC-6 Like): (Nematoda Life Stage, in situ reporter) PMID:26941331
- zig-3 (Zwei Ig domain protein zig-3): (Nematoda Life Stage, in situ reporter) PMID:11809975; (Nematoda Life Stage, expression assay) PMID:11493519
- zag-1 (Zinc finger E-box-binding homeobox protein zag-1): (L4 larva Ce, in situ reporter) PMID:32814896; (Nematoda Life Stage, in situ reporter) PMID:30291162
- zfh-2 (Zinc Finger and Homeobox;Zinc finger homeobox protein 4;Zinc finger protein): (L4 larva Ce, expression assay) PMID:32814896
- mls-2 (Homeobox protein mls-2): (L4 larva Ce, in situ reporter) PMID:32814896; (Nematoda Life Stage, in situ reporter) PMID:18316179
- gcy-18 (Receptor-type guanylate cyclase gcy-18): (Nematoda Life Stage, in situ reporter) PMID:16547101
- snet-1 (Protein snet-1): (Nematoda Life Stage, in situ reporter) PMID:20929849
- ceh-88 (Homeobox domain-containing protein): (L4 larva Ce, in situ reporter) PMID:32814896
- tyra-3 (G-protein coupled receptors family 1 profile domain-containing protein): (Nematoda Life Stage, in situ reporter) PMID:21412235
- mbr-1 (Mblk-1-related factor 1): (Nematoda Life Stage, in situ reporter) PMID:33378642; (Nematoda Life Stage, in situ reporter) PMID:16139210
- ceh-38 (Homeobox protein ceh-38;One cut domain family member): (L4 larva Ce, in situ reporter) PMID:32814896
- ceh-74 (Homeobox domain-containing protein): (L4 larva Ce, in situ reporter) PMID:32814896
- acr-5 (Acetylcholine receptor subunit alpha-type acr-5): (Nematoda Life Stage, in situ reporter) PMID:33378642
- lim-7 (LIM/homeobox protein lim-7): (L4 larva Ce, in situ reporter) PMID:32814896
- flp-10 (FMRF-Like Peptide): (Nematoda Life Stage, in situ reporter) PMID:15236235
- ceh-41 (Homeobox domain-containing protein): (L4 larva Ce, in situ reporter) PMID:32814896
- C32B5.6 (Resolvase/invertase-type recombinase catalytic domain-containing protein): (Nematoda Life Stage, in situ reporter) PMID:11997343
- cat-4 (GTP cyclohydrolase 1): (Nematoda Life Stage, in situ reporter) PMID:12135927
- ceh-21 (Homeobox protein ceh-21): (L4 larva Ce, in situ reporter) PMID:32814896
- eat-4 (Major facilitator superfamily (MFS) profile domain-containing protein;putative vesicular glutamate transporter eat-4): (Nematoda Life Stage, in situ reporter) PMID:24243022; (Nematoda Life Stage, in situ reporter) PMID:33378642
- ceh-58 (Homeobox domain-containing protein): (L4 larva Ce, expression assay) PMID:32814896
- flp-22 (SPSAKWMRF-amide 3): (Nematoda Life Stage, in situ reporter) PMID:15236235
- ceh-44 (Homeobox protein cut-like ceh-44): (L4 larva Ce, expression assay) PMID:32814896
- unc-17 (Vesicular acetylcholine transporter unc-17): (Nematoda Life Stage, expression assay) PMID:30599092
- bas-1 (Aromatic-L-amino-acid decarboxylase): (Nematoda Life Stage, in situ reporter) PMID:15287963
- mod-5 (Transporter): (Nematoda Life Stage, immunohistochemistry) PMID:21677178; (Nematoda Life Stage, in situ reporter) PMID:21677178
- nsy-7 (Transcription factor nsy-7): (L4 larva Ce, in situ reporter) PMID:32814896
- mir-234 (ncRNA): (adult Ce, in situ reporter) PMID:31200102; (3-fold embryo Ce, in situ reporter) PMID:31200102; 2 more
- srj-54 (Serpentine Receptor, class J): (adult Ce, in situ reporter) PMID:30599092
- lgc-38 (Gamma-aminobutyric acid receptor subunit beta): (Nematoda Life Stage, in situ reporter) PMID:27740909
- ceh-14 (LIM/homeobox protein ceh-14): (Nematoda Life Stage, in situ reporter) PMID:26705699; (L4 larva Ce, in situ reporter) PMID:32814896
- cat-1 (Major facilitator superfamily (MFS) profile domain-containing protein): (Nematoda Life Stage, immunohistochemistry) PMID:9870940
- ceh-39 (Homeobox protein ceh-39): (L4 larva Ce, in situ reporter) PMID:32814896
- tax-6 (Serine/threonine-protein phosphatase 2B catalytic subunit): (Nematoda Life Stage, in situ reporter) PMID:11879652
- tph-1 (Biopterin-dependent aromatic amino acid hydroxylase family profile domain-containing protein): (Nematoda Life Stage, in situ reporter) PMID:33378642; (Nematoda Life Stage, in situ reporter) PMID:10676966
- unc-86 (Transcription factor unc-86): (Nematoda Life Stage, immunohistochemistry) PMID:2257628; (Nematoda Life Stage, in situ reporter) PMID:26705699; 2 more
- lgc-53 (Neur_chan_memb domain-containing protein): (Nematoda Life Stage, in situ reporter) PMID:27984591
- vab-2 (Ephrin RBD domain-containing protein): (Nematoda Life Stage, in situ reporter) PMID:23979582
- ceh-100 (Homeobox domain-containing protein): (L4 larva Ce, expression assay) PMID:32814896
- sox-2 (HMG box domain-containing protein;Transcription factor sox-2): (Nematoda Life Stage, in situ reporter) PMID:26341465; (Nematoda Life Stage, RNA in situ) PMID:26153233
- pdf-2 (Pigment dispersing factor homolog pdf-2): (Nematoda Life Stage, in situ reporter) PMID:19686386
- ins-1 (Insulin-like peptide INSL5): (Nematoda Life Stage, in situ reporter) PMID:17079685
- ceh-82 (Homeobox domain-containing protein): (L4 larva Ce, in situ reporter) PMID:32814896
- lgc-56 (Ligand-Gated ion Channel;Ligand-gated ion channel 50): (Nematoda Life Stage, in situ reporter) PMID:33378642
- exc-7 (RRM domain-containing protein): (newly molted young adult hermaphrodite Ce, expression assay) PMID:32550450
- ceh-30 (Homeobox protein ceh-30): (L4 larva Ce, in situ reporter) PMID:32814896
- cam-1 (Tyrosine-protein kinase receptor cam-1): (Nematoda Life Stage, in situ reporter) PMID:10556063
- dop-5 (G-protein coupled receptors family 1 profile domain-containing protein): (Nematoda Life Stage, in situ reporter) PMID:27984591
- pdf-1 (Pigment dispersing factor homolog pdf-1): (Nematoda Life Stage, in situ reporter) PMID:33378642; (Nematoda Life Stage, in situ reporter) PMID:23143519
- ceh-48 (One cut domain family member): (L4 larva Ce, in situ reporter) PMID:32814896
- inx-19 (Innexin-19): (Nematoda Life Stage, in situ reporter) PMID:23093425; (Nematoda Life Stage, in situ reporter) PMID:17512411; 1 more
- srg-58 (Serpentine receptor class gamma): (Nematoda Life Stage, in situ reporter) PMID:29293491
- dkf-2 (Serine/threonine-protein kinase dkf-2): (Nematoda Life Stage, in situ reporter) PMID:19671928
- srxa-14 (G-protein coupled receptors family 1 profile domain-containing protein): (Nematoda Life Stage, in situ reporter) PMID:29293491
- flp-12 (FMRF-Like Peptide): (Nematoda Life Stage, in situ reporter) PMID:33378642
- lin-29 (C2H2-type domain-containing protein;Zinc finger transcription factor lin-29): (adult Ce, expression assay) PMID:30599092; (L4 larva Ce, expression assay) PMID:30599092

Identifier: WBbt:0003983
Parent terms: is a head neuron; is a AIM; is a embryonic cell; part of ventral ganglion (post)
